# Zfp362 (zinc finger protein 362)

Organism: Mus musculus
Source: DoRothEA, low-confidence levels D and E
Confidence scale: A (highest, curated) to E (lowest, predicted from motifs or co-expression)

Confidence E, positive mode of regulation (670):
Rnf26, Ccnd1, Tmem25, 5730455P16Rik, Rasl11b, Rem1, Pgap3, Hif3a, Cuedc2, Alkbh4, Cnp, Zfp853, Abhd8, Lpxn, Txlng, Zfp213, Hvcn1, Evi5l, Ift70b, Pum3, Rwdd2b, Hnrnpf, Hgsnat, Cln6, Tmem204,
Kank2, Aamdc, Camk2g, Klhdc3, Nlrx1, Map4k2, Nxph3, Zc3h4, Anxa9, Arfgap2, Dtx3, Commd4, Sult3a2, Zfp386, Ube2d3, Slc24a1, Smim10l2a, Brd3os, Loxl1, Nicn1, Bzw1, Dbp, Scrn2, Tmem203, Ccdc102a,
Abhd14a, Nmur1, Jade2, Megf8, Fam120c, Tapbpl, Prph2, Wwox, 2510039O18Rik, Pomt1, Tedc1, Zswim5, Zfp78, Patz1, Ermap, Ift22, Aaas, Ankrd16, Tysnd1, Kat14, Zfp865, Vps39, Peg12, Pld3, Klhl22,
Scara3, Sspn, Hcfc1r1, G3bp1, Skida1, Spag8, Xxylt1, Dnase2a, Azi2, Pskh1, Slc48a1, Dhx58, Stom, Maml3, Zbtb14, Il1rap, Ubap1, Usp32, Uck1, Rilpl1, C1qtnf7, Adgrl1, Ramp2, Hnrnpab, Nudcd3,
Ccdc8, Eif3j2, Bcl7c, Fzd2, Agbl5, Arpin, Man1b1, Hnrnpul2, B020011L13Rik, Brat1, Flywch1, Commd9, Kif22, Nhlrc4, Tmem185a, Csrp1, Hrct1, Ehmt2, Ccdc92, Cd99l2, Zmym3, Fam181b, Phf12, Exoc3l, Slc25a45,
Capn1, Ldoc1, Suv39h1, Naa15, Zfp414, Cysrt1, Tars1, Smo, Ppil2, Fgfr4, Pus7, Sec24a, AI837181, Vps26b, Tarbp1, Uap1, Ubox5, Hirip3, Tmem9, Polr3d, Tex264, Lrrc75b, Ccer2, Prelid3b, Rab40b,
Xpa, Gtf2ird2, Palm, Tk2, Tctn1, Megf6, Mcrs1, Nrip2, Zfp703, Irf2bp1, Serp2, Slc44a2, Zfp174, Mthfsd, Cbx7, Ankrd6, Ulk2, Thap7, Amd2, Pjvk, Gng7, Foxs1, Cdpf1, Smim19, Prr12,
Triobp, Mvb12b, Tspyl4, Nagpa, Cby1, Islr, Cdipt, Glmp, Erbb2, Tril, Thyn1, Pmf1, Fam78b, P2rx6, Kif13a, Eri3, Selenbp2, Tspan32, Klhdc1, Il11ra1, C1qtnf2, Plin2, Pcif1, Prpf6, Cuedc1,
Thsd1, Zfp142, Zdhhc24, Dgcr6, Ctf1, Naa60, Il11ra2, Ubqln1, Slc27a3, Zfp428, Add1, Tcta, Gpaa1, Hoxc4, Eif2s2, Rpusd1, Peli3, Sinhcaf, Dnajc30, Crtc1, Zfp777, Mpzl2, Plscr1, Rilp, Slc16a7,
Plscr1l1, Ap5s1, Trappc12, Bdh2, B4gat1, Zfp141, Ctsf, Ccdc106, Tmem143, Garnl3, Taf1d, Otud4, Mppe1, Tnrc18, Eid2b, Hif1a, Adgra2, Ift70a1, Tmem8b, Olfml2a, Rbm43, Pla2g6, Adcy5, Pkn1, Chst14,
Itfg2, Nifk, Coa5, Polr2g, Mepce, Sugp1, Tmem109, Amd1, Mrpl43, Zfp512b, Zc3hc1, Skor1, Shisa4, Arhgef10l, Zbtb22, Gaa, Ldb1, Accs, Larp1b, Ing4, Col16a1, Bfsp1, Mettl21a, Twf2, Mmp11,
Bex3, Ybx3, Prrt1, Plpp7, Xylt2, Tnrc6a, Hmgn3, Ndufs2, Tnfsf12, Zfp251, Neil1, Zmat5, Ankrd35, Sult5a1, Top1, Sarm1, Hexim1, Nherf2, Asb16, B3gnt9, Sult3a1, Smarca2, Lancl2, Plcd1, Trappc2l,
Sirt3, Vstm5, Ppm1m, Cep68, Mrpl16, Tmem80, Marchf2, Eef2k, Zscan26, Tmed4, Alkbh8, Spaca9, Trim65, Zfp764, Npc1, Nap1l3, Clpb, Inka1, Nsmce4a, Bend5, Rai2, Nrep, Runx1t1, Tmem39b, Ctnnbip1,
Irak1bp1, Sox12, Fbxl9, Steep1, Trappc6a, Sall2, Zfp688, Ltbp3, Trim45, St3gal3, Nfyc, Trip6, Dusp15, Hfe, Ssbp3, Zfp523, Tcea2, Fam228b, Copz2, Sh2b1, Ahdc1, 4931414P19Rik, Lancl1, Nolc1, Sppl3,
Bphl, Dyrk1b, Osbpl5, Urod, Mtfr1l, Glg1, Pbxip1, Bcas3, Ddx21, Cyb5d2, Tef, Nampt, Acbd4, Adamtsl2, Zc3h7b, Pdlim2, Btbd2, Sox15, Ubtf, Cct8, Ephb6, Ugcg, Dnaaf5, Pnp, Apc2,
Klhdc8b, Pdk2, Lrrc17, Selenbp1, Ppp1r15b, Gas6, Dipk1b, Ermardl2, Npepl1, Oscp1, Amdhd2, Kctd18, Gars1, Slc39a14, Setd1b, Abca2, Lmf1, Lims2, Sertad4, Tab1, Rras, Nfia, Nsl1, Zfp575, Dag1,
Ssc5d, Cbr3, Eid1, Zfp319, Disp1, Zfp719, Zbtb46, Pex39, Rhbdf1, Sumf1, Xrcc1, Pbx1, Ranbp3, Adamts9, Setdb2, Pxmp4, Cc2d2a, Nudt7, Fn3krp, Zscan25, Adamts4, Eif2d, Ift70a2, Akip1, Qrich1,
Mxd4, Tmem237, Zswim9, Khdc1b, Tram1l1, Khdc1a, Pbp2, Klhdc9, Kdm8, Tnrc6c, Paqr7, Idnk, Rcbtb2, Grpel1, Rad51d, Atraid, Vps11, Bcl7a, Nptxr, Ttc28, Ppp2r5d, Iqsec1, Thra, Mta3, Nrbp2,
Dhx15, Tns2, Gusb, Phyhd1, Nt5dc1, Med29, Abce1, Dis3l, Tmem175, Srpk3, Gstm4, Mcm2, Alkbh3, Cyth3, Plekhg3, Man2b2, Cenpb, Cavin3, Acbd6, Pou6f1, Pex10, Gdf10, Clstn1, Metap1d, Gps1,
Nfix, Baz1a, Osgepl1, Zfp687, Dhx57, Tom1l2, Stmn3, Zfp740, Atp6v0e2, Casp2, Acox2, Eif3j1, Usp51, Clcn2, Atp1a1, Elp6, Adprhl1, Dhx35, Asprv1, Wtip, Gnptg, Nynrin, Entpd2, Slc26a10, Eepd1,
Hspd1, Mxra8, Wwp2, Dnajc1, Rasa4, Gper1, Bahcc1, Arhgef17, Frat1, Iqcn, Stkld1, Cyb561a3, Tmem178, Txnrd2, Hint2, Lyrm9, Iffo1, Pnma8b, Gspt1, Zfp41, Rpl22l1, Ccdc9b, Vps52, Gpr173, Vstm4,
Noxa1, Zfp618, Arhgap1, Magee1, Vegfb, Obsl1, Nthl1, Manbal, Prmt7, Zfp287, Epb41l1, Ndn, Hoxa7, Pias3, Hsph1, Rpf2, Plscr2, Olfml1, Snapin, Fam53b, Apbb2, Rnf170, Map6, Gas1, Pgbd1,
Coq7, Parp3, Chst12, Arvcf, Gart, Cabin1, Tspan9, Mamstr, Mthfd2, Ermard, Amotl2, Coq10a, Pigc, Usp19, Zfp637, Tmem17, Abhd5, B3galt4, Ankrd39, Bace1, R3hcc1, Ctdspl, Dennd2a, Vdac1, Mrc2,
Ppp2r2a, B3gnt5, 4933405L10Rik, Zdhhc1, Wfs1, Mif4gd, Ric8a, Pde5a, Frem1, Ccdc97, Efs, Cebpg, Tmed5, Inca1, Pip4k2b, Sod2, Sephs1, Snx21, Crtap, Snta1, Parn, Frs3, Vmac, Tmem129, Dgcr2,
Pnp2, Yju2, Asb13, Sdcbp, Ctdsp1, Fbxl22, Cemip2, Prdm11, Arhgef40, Pomgnt2, Fkbp9, Cables1, Mief2, Zbtb4, Arhgef9, Gas2l1, Maged2, Zfp446, Pex11g, Six5, Zfyve21, Mfap2, 6430571L13Rik, Rab37, Tmem14c,
Zer1, Fam76a, Zc3h15, Dmac2l, Chadl, Uba7, Fam117a, Snx17, Tspoap1, Usp30, Chst10, Usf2, Gtpbp4, Actr1b, Ipo7, Khdc1c, Fgfbp3, Tmem94, Ift27, Sorbs3, 1700003E16Rik, Orai3, Chmp6, Ttll1, Vma22,
Fgd1, Hnrnpc, Zfta, Marveld1, Fam50b, Cirbp, Parp2, Rgn, Klc4, Tprg1l, Suox, Sufu, Fkbp8, Zfp764l1, Ttc34, Slc27a1, Popdc2, Haao, Mtx1, Tbc1d13
